# regulation of male mating behavior

Organism: Caenorhabditis elegans
Source: Gene Ontology annotations
Aspect: biological process
Evidence codes: IMP mutant phenotype; NAS non-traceable author statement

Any process that modulates the frequency, rate or extent of male mating behavior.

Genes annotated directly (7):
- ebax-1 (SWIM-type domain-containing protein): involved in, IMP PMID:24012004
- unc-7 (Innexin;Innexin unc-7): involved in, IMP PMID:26156999
- lov-1 (Location of vulva defective 1): involved in, NAS PMID:10517638
- mab-23 (DM domain-containing protein mab-23): involved in, IMP PMID:22069471
- dmd-3 (Doublesex- and mab-3-related transcription factor dmd-3): involved in, IMP PMID:22069471
- dop-2 (Dopamine receptor 2): involved in, IMP PMID:26156999
- pkd-2 (Polycystin-2): involved in, NAS PMID:10517638

Complexes and other annotated entities (1):
- TRPP complex: involved in, NAS PMID:10517638

Further genes annotated to more specific terms (9):
- cat-2 (Biopterin-dependent aromatic amino acid hydroxylase family profile domain-containing protein;Tyrosine 3-monooxygenase)
- dop-3 (Dopamine receptor 3)
- eat-4 (Major facilitator superfamily (MFS) profile domain-containing protein;putative vesicular glutamate transporter eat-4)
- egl-3 (Neuroendocrine convertase 2)
- flp-10 (FMRF-Like Peptide)
- flp-12 (FMRF-Like Peptide)
- flp-20 (FMRF-Like Peptide)
- flp-8 (FMRF-Like Peptide)
- mec-4 (Degenerin mec-4)

Identifier: GO:1902435
Parent terms: is a regulation of behavior; is a regulation of reproductive process
Regulates: regulates male mating behavior
Child terms with annotated genes: regulation of turning behavior involved in mating (7); negative regulation of male mating behavior (7); positive regulation of male mating behavior (4)
